# PMC10330983-ab-22-0432-Supplementary-Table-11.pdf-155-RPS6KA6 RPS6KA6

Organism: Homo sapiens
Source: Enrichr library Rummagene kinases
Set type: gene sets mined from supplementary tables of open-access papers
Resource: https://rummagene.com/

Genes (10):
RXFP2 SAMD4A SARM1 SART1 RSBN1 RTN4RL2 SATB1 RTF1 SATB2 RPS6KA6

Study: PMC10330983
